GO term: ectoderm and mesoderm interaction
Species: Rattus norvegicus
Database: Gene Ontology annotations
Description: A cell-cell signaling process occurring between the two gastrulation-generated layers of the ectoderm and the mesoderm.
Identifier: GO:0007499
Synonyms: ectoderm/mesoderm interaction
Parent terms: is a cell-cell signaling; part of mesoderm development
Aspect: biological process
Evidence codes: ISO sequence orthology

Genes annotated directly (1):
- Tp63 (tumor protein p63): acts upstream of or within, ISO
